# TEF (TEF transcription factor, PAR bZIP family member)

Organism: Homo sapiens
Source: ChEA3 tissue library, heart
Content: genes co-expressed with the factor in samples of this tissue

Co-expressed genes (300):
IVD MRPS18B THRA CRY2 RSAD1 ECHS1 BCS1L ACSS2 NDUFS2 AMIGO1 NFE2L1 FOXO4 BSG C3orf18 ARMH3 SIRT3 DELE1 THAP4 ACAD8 ZNF784 URGCP HARS2 SLC25A11 IDH3G HMGCL
HAX1 SNAPIN TMEM127 CRAT TOMM40L HACL2 FBXW4 TMEM186 DLST BCL2L2 MOAP1 EIF2B5 PEBP1 TMEM203 C6orf136 MRPL38 SLC27A1 POMGNT2 DMAC2 ASB13 COX10 MIGA2 CIART ZER1 DUSP22
FAM50B CRYL1 MRPL16 PEX19 NAXD ACOT8 PMPCA LGALS3BP COQ6 SGCA PIGT SDHA MDH2 ZNF768 ACOT2 TARS2 DNAJC11 ST3GAL3 CNNM4 NFS1 CH507-9B2.3 HIBADH SPG7 NATD1 DNPEP
ZNF865 FXN DYNLL2 GOT1 ARHGAP27 TMEM109 BABAM2 CHMP7 COPS7A BLCAP LRRC20 NDUFS8 MSRA UBL4A MLX HDAC11 EIF3K EEFSEC LYNX1 MRM1 NDUFB9 HHATL DNAJA3 NDUFB10 RASSF4
TNIP1 PLPP7 SIRT2 PCCB ISCA1 AKAP1 LYRM9 TMEM205 MEF2D ARAF SPRYD3 PNPLA2 PANK4 ACO2 ARHGEF10L MRPS18A VEGFB JMJD7 PACSIN3 CYC1 PTGES2 CUEDC1 NDUFC1 MRPL34 TAFAZZIN
MAF1 MUL1 COX4I1 FAHD2B ACSS1 TBC1D17 CPT1B LDHD PHYH SDHB ALAS1 B4GAT1 NDUFA10 TOM1 TMEM143 PRKACA ACADS NDUFAF1 MRPS27 CMC4 BCL7B RXRB PREB NDUFA13 SLC6A8
GNG7 AP3S2 MRPL24 MARCHF2 ASB10 TMEM120A VDAC1 NDUFB8 TIMMDC1 USF2 GYS1 DENND4B TTYH2 TMEM9B FARS2 PEX5 PPP1R13L SUCLG1 KCTD2 DCXR NDUFA8 IPO13 TSFM PITHD1 BCAT2
PACSIN2 MTFR1L ACOT1 GPKOW EPN2 PROB1 FN3K EPS15L1 SLC25A42 UBL7 SPATA24 ULK3 RTN4IP1 CAV3 UBE2D4 VAMP2 NDUFB11 RDH14 ECI2 MRPL54 BCKDHA SERPINB6 EEF1A2 POLR3GL MRPL2
OXA1L PARL EIF4EBP3 MCRS1 NUDT16 TACO1 DHPS RILP COPS5 RILPL1 METAP1D NR0B2 ACOX2 SURF1 MACROD1 GOT2 RPP25L CLUH ICAM3 UQCRFS1 CBX7 BCKDK DCAF8 NR1H2 PDSS2
ATP5PO GORASP1 CTSD WFS1 GRPEL1 CLYBL PDHA1 HINT2 ANAPC16 WDR45 NINJ1 BBS5 FXR2 METTL25B HADHB LDAF1 DNAJC30 ERCC1 ACTR1B PCMT1 PCBD1 SGCG NR1D1 FBXW5 ATPAF1
GYG1 FAM174A GLYR1 MED9 ADSS1 SLC35A4 AGPAT2 NDUFS3 FIZ1 COX6A2 RPL3L PPIF INPP5K GYPC CARS2 ECH1 CKM NOP9 ZHX2 TIMM44 NDUFB7 MAP2K5 CHMP2A SLC25A4 PEBP4
EZH1 CHCHD4 PDHB CDK18 BORCS6 FAHD2A ATP5MC2 ACAD9 FASTKD4 RAB6B MYPOP ASB8 ILRUN PDK2 FXYD1 CRYM TOB2 ZSCAN18 LIN7B TAF7 SH3RF2 WRAP73 APOO R3HCC1 UQCRH
